Vulvar neoplasm
Homo sapiens, Human Phenotype Ontology gene annotations

A tumor (abnormal growth of tissue) of the female external genital tract (vulva).

Identifier: HP:0030416
Synonyms: Neoplasm of the vulva; Tumor of the vulva; Tumour of the vulva
Parent terms: is a Female reproductive system neoplasm
Child terms with annotated genes: Squamous cell carcinoma of the vulva (1)

Genes with this phenotype in their diseases (2):
- COL4A5 (collagen type IV alpha 5 chain): X-linked Alport syndrome-diffuse leiomyomatosis (ORPHA:1018, occasional)
- COL4A6 (collagen type IV alpha 6 chain): X-linked Alport syndrome-diffuse leiomyomatosis (ORPHA:1018, occasional)

Further genes annotated to more specific terms (1):
- DOCK8 (dedicator of cytokinesis 8)
